# Motor Cortex-cluster-RORB+ MED8+ Layer 5 Glutamatergic Neuron

Organism: Homo sapiens
Source: Enrichr library Azimuth 2023
Set type: marker genes of a cell type
Resource: https://azimuth.hubmapconsortium.org/

Genes (9):
RORB, MED8, RXFP1, LRRC7, TAFA2, COL22A1, IL1RAPL2, FNBP1L, KCNH5
